positive regulation of mechanosensory behavior (GO:1905792)
Caenorhabditis elegans, WormEnrichr library GO Biological Process 2018

Set type: genes annotated to a Gene Ontology biological process

Genes (10):
mec-10, mec-12, mec-14, mec-15, mec-2, mec-4, mec-5, mec-6, mec-7, mec-9
